Organism: Saccharomyces cerevisiae S288C
Source: Gene Ontology annotations
Aspect: cellular component
Evidence codes: IBA biological aspect of ancestor; IEA electronic annotation

Genes annotated directly (1):
- MIP1: part of, IEA; IBA

GO term: gamma DNA polymerase complex
A DNA polymerase complex consisting of a large subunit, responsible for the catalytic activities, and a small accessory subunit. Functions in the replication and repair of mitochondrial DNA.
Identifier: GO:0005760
Parent terms: is a DNA polymerase complex; is a mitochondrial protein-containing complex; part of mitochondrial matrix
